# L-cysteine binding

Organism: Saccharomyces cerevisiae S288C
Source: Gene Ontology annotations
Aspect: molecular function
Evidence codes: IDA direct assay; IMP mutant phenotype

Binding to L-cysteine.

Genes annotated directly (1):
- PIB2 (Pib2p): enables, IDA PMID:38127619; IMP PMID:38127619

Identifier: GO:1902485
Parent terms: is a amino acid binding; is a carboxylic acid binding; is a cation binding; is a sulfur compound binding
